8305C
Homo sapiens, Enrichr library DepMap CRISPR GeneDependency CellLines 2023

Set type: genes whose CRISPR knockout reduces the fitness of a cancer cell line
Resource: https://depmap.org/

Genes (267):
CA5A, MSL1, BRAT1, ARID1A, COMT, CTDNEP1, UBIAD1, SCGB1D1, USP32, PSTK, NSMCE2, WWTR1, HNRNPA1, OR4N2, KDSR, CEP85, JUN, CDC42EP2, HECTD1, TP53BP2, TSPYL5, ACSL4, BAP1, IL1R1, ASPM,
CDK6, GON4L, TMCO6, CYB561D1, LSM12, KRT33A, NUPR2, ZMYND8, RBSN, VPS45, ARMC10, HEXIM1, OXSM, AKR1B15, MYBL2, RAB6A, PIK3CD, RAB10, LMNB1, DPY19L2, EAF1, SLMAP, FBXL6, FERMT2, HAPSTR1,
TBL1XR1, GAGE12H, FOSL1, ZNG1A, KCNA10, NDE1, CLTCL1, RHOA, ARL4D, VEZT, CBFB, SCYL1, RASA4, EGLN1, GOLGA8R, ADAT3, DUXA, C1D, EEFSEC, KLF16, KRTAP5-3, SHLD2, SLC25A38, PARN, LYSMD1,
E2F1, TLN1, PPIAL4G, ENDOG, VPS54, PARL, TPRKB, TBX3, ZC3H13, SLC25A5, YEATS2, NUP58, CPAMD8, KDM8, GPI, RNF40, BRAF, CCDC6, LEMD3, PSMG1, VTI1B, LENG8, FAM50A, PRDM10, VPS29,
GABARAP, ALX3, EMC4, LRRC8E, PDCL, ARPC2, ICE2, MAFF, UBR5, RBM12, SMS, MCMBP, ZNF593, SREK1, TGOLN2, CERS2, CRK, WDR73, OR7G2, ETS1, COASY, UBA5, SOWAHC, ASCC3, CKS2,
ARHGAP11A, PDCD2L, GTF3C6, TADA2A, CNIH4, TEN1, RPL41, AMY2A, PDCD5, SNRNP48, SERF2, NUP188, FLII, NSMCE1, USE1, KRTAP5-1, TMEM41B, RICTOR, PTPN1, C18ORF21, SEPSECS, SINHCAF, SORT1, FIS1, PIK3R4,
TSEN34, SMARCC1, OVGP1, OR7G1, MATN1, UTP14A, ACTN1, TRAF6, CNEP1R1, OR4C46, DICER1, BCL6, MAPK1, H3-4, FLI1, PTK2, EMC1, PABIR1, RANBP3, DROSHA, TACC3, NACA2, UBE2Z, RSRC2, BCAR1,
FGFR1OP2, PKN2, IMPDH1, KRABD5, TMEM167A, SFTA2, RPP25L, WDR26, YAP1, ZNF143, KIF18B, POLR3D, RIC8A, ATXN10, USP18, GNA13, RTRAF, SYNCRIP, SRSF4, TXNDC9, PXN, OR4D9, LRRC37A3, HAPLN4, RANBP1,
MYD88, YPEL1, SPTSSA, SCG5, ISYNA1, LIG1, H3C11, DDX19A, EDC4, GNL1, METTL1, NFATC2IP, SEPHS2, GNB2, MIOS, EPC2, TEFM, ELAVL1, EPOP, UFM1, ZNF236, ENO1, MGAT1, GOLGA8N, BET1,
RBM15, ELOF1, ELMO2, TMCO4, SPAG5, CDS2, C9orf78, MAP2K1, BMPR1A, UFC1, SPCS1, BCAR3, MBNL1, BCL9, MZT2A, RNF31, ZRANB2, CDC25B, RELA, FBLIM1, WASHC2C, TUBB4B, SLC39A10, THAP5, UBE2V1,
RNF123, CNOT9, PDCL3, CEP131, CCDC43, ASH2L, ILK, VPS4A, VPS53, TCERG1, LEMD2, ADAT2, ZFP36L1, ITGAV, SGPP1, MRE11, TRIM46
